Gene set: DG(18:1n9/0:0/22:6n3)
Species: Homo sapiens
Database: Harmonizome dataset HMDB Metabolites of Enzymes
Link: http://www.hmdb.ca/metabolites/HMDB56215
Set type: metabolite
Association: protein-metabolite associations by manual literature curation
Measurement: association by literature curation

Genes (108):
AWAT1 DGKK PNPLA4 DEF8 DGKQ PRKCI PLCB4 DGKH DGAT2 LIPG MOGAT1 PGS1 DGKE DGAT1 TRPC6 PNLIPRP1 ARHGEF2 PLPP3 ARHGAP45 PRKCG PRKD3 DGAT2L6 PLEKHM1 RASSF1 PLCH2
CDS2 LIPF PLCB3 LPL PLCD4 RAPGEF2 ARAF PLCD3 PLEKHM3 KSR2 PLPP2 SGMS1 TNS2 AWAT2 PRKCB ARHGEF28 VAV2 VAV3 PLCE1 PRKD1 CDC42BPB PLCD1 KSR1 AKAP13 DAGLA
UNC13B RASGRP2 CHPT1 TRPC7 ARHGAP29 PRKD2 UNC13A RASGRP1 PLCZ1 CEL PRKCA SGMS2 CDC42BPG TRPC3 DGKD PNLIPRP2 RAF1 GAL3ST1 PLCB2 CDS1 CDC42BPA MYO9B DGKA CDIPT DGKG
PITPNM1 BRAF CIT PLCB1 GMIP DGKI MOGAT3 LIPE PRKCQ PRKCH STAC3 PLCG1 PNLIPRP3 AGK ROCK2 PNLIP PCYT1A LIPC PNPLA2 PRKCE SLC27A1 PLCG2 ROCK1 DGKB UNC13C
PNPLA3 PLCH1 RASGRP4 DAGLB PRKCD MOGAT2 PLPP1 PRKCZ
